Organism: Xenopus tropicalis
Source: Gene Ontology annotations
Aspect: molecular function
Evidence codes: IBA biological aspect of ancestor

Genes annotated directly (1):
- ptpmt1: enables, IBA

GO term: phosphatidylinositol-5-phosphate phosphatase activity
Catalysis of the reaction: a 1,2-diacyl-sn-glycero-3-phospho-(1D-myo-inositol-5-phosphate) + H2O = a 1,2-diacyl-sn-glycero-3-phospho-(1D-myo-inositol) + phosphate.
Identifier: GO:0102091
Synonyms: phosphatidylinositol-5-phosphate 5-phosphatase activity
Parent terms: is a phosphatidylinositol phosphate 5-phosphatase activity; is a phosphatidylinositol monophosphate phosphatase activity
